# PMC9710780-pone.0278155.s001.xlsx-Up-reg DEG-In-Rosehip

Organism: Homo sapiens
Source: Enrichr library Rummagene signatures
Set type: gene sets mined from supplementary tables of open-access papers
Resource: https://rummagene.com/

Labelled up (46):
- UMAD1 (UBAP1-MVB12-associated (UMA) domain containing 1)
- CLU (clusterin)
- ERBB4 (erb-b2 receptor tyrosine kinase 4)
- HSPH1 (heat shock protein family H (Hsp110) member 1)
- PRKD1 (protein kinase D1)
- EXOC2 (exocyst complex component 2)
- PNISR (PNN interacting serine and arginine rich protein)
- LINGO2 (leucine rich repeat and Ig domain containing 2)
- HSP90AB3P (heat shock protein 90 alpha family class B member 3, pseudogene)
- SLC35F4 (solute carrier family 35 member F4)
- CNTNAP2 (contactin associated protein 2)
- CHORDC1 (cysteine and histidine rich domain containing 1)
- SLIT2 (slit guidance ligand 2)
- DNM3 (dynamin 3)
- EPHA6 (EPH receptor A6)
- RALYL (RALY RNA binding protein like)
- PPP3CA (protein phosphatase 3 catalytic subunit alpha)
- STXBP5L (syntaxin binding protein 5L)
- USP48 (ubiquitin specific peptidase 48)
- SLC8A1 (solute carrier family 8 member A1)
- LSAMP (limbic system associated membrane protein)
- SYT1 (synaptotagmin 1)
- CLASP1 (cytoplasmic linker associated protein 1)
- KHDRBS2 (KH RNA binding domain containing, signal transduction associated 2)
- TUBA1B (tubulin alpha 1b)
- BNIP3L (BCL2 interacting protein 3 like)
- DCLK1 (doublecortin like kinase 1)
- AKT3 (AKT serine/threonine kinase 3)
- GALNT13 (polypeptide N-acetylgalactosaminyltransferase 13)
- HSP90AB1 (heat shock protein 90 alpha family class B member 1)
- MYT1L (myelin transcription factor 1 like)
- PTPRD (protein tyrosine phosphatase receptor type D)
- LHFPL3 (LHFPL tetraspan subfamily member 3)
- WWP1 (WW domain containing E3 ubiquitin protein ligase 1)
- HSPB1 (heat shock protein family B (small) member 1)
- SYN3 (synapsin III)
- PRKCA (protein kinase C alpha)
- NCOA1 (nuclear receptor coactivator 1)
- CNTNAP5 (contactin associated protein family member 5)
- NRXN3 (neurexin 3)
- SYNE1 (spectrin repeat containing nuclear envelope protein 1)
- TCF4 (transcription factor 4)
- KCNIP4 (potassium voltage-gated channel interacting protein 4)
- SOX5 (SRY-box transcription factor 5)
- SLC27A6 (solute carrier family 27 member 6)
- ZMYND8 (zinc finger MYND-type containing 8)

Study: PMC9710780
